# regulation of mitotic spindle assembly

Organism: Macaca mulatta
Source: Gene Ontology annotations
Aspect: biological process
Evidence codes: IBA biological aspect of ancestor; IEA electronic annotation

Any process that modulates the frequency, rate or extent of mitotic spindle assembly.

Genes annotated directly (4):
- CCSAP (centriole, cilia and spindle associated protein): involved in, IBA; IEA
- HERC1 (HECT and RLD domain containing E3 ubiquitin protein ligase family member 1): involved in, IBA
- RCC1 (regulator of chromosome condensation 1): involved in, IBA
- TPR (translocated promoter region, nuclear basket protein): involved in, IEA; IBA

Genes annotated directly: involved in, IEA (20):
A0A1D5QK65 A0A5F8A6J7 CEP97 CHMP1B CHMP2A CHMP2B CHMP3 CHMP4A CHMP4B CHMP4C CHMP5 CHMP6 CHMP7 DRG1 EML3 HNRNPU LOC720054 PLK1 TM9SF1 VPS4B

Identifier: GO:1901673
Synonyms: regulation of spindle assembly involved in mitosis
Parent terms: is a regulation of mitotic spindle organization; is a regulation of spindle assembly
Regulates: regulates mitotic spindle assembly
